# neutropenia, severe congenital, 2, autosomal dominant

Organism: Homo sapiens
Source: GenCC gene-disease validity submissions

Genes (1):
- GFI1 (growth factor independent 1 transcriptional repressor): limited (autosomal dominant, Ambry Genetics); strong (autosomal dominant, Labcorp Genetics (formerly Invitae)) PMID:12778173 PMID:16500901; strong (autosomal dominant, PanelApp Australia) PMID:11810106 PMID:12778173

Identifier: MONDO:0013139
